Organism: Homo sapiens
Source: Enrichr library BioPlex 2017
Set type: proteins that physically interact with the named protein or belong to its complex
Resource: http://bioplex.hms.harvard.edu/

Genes (13):
- LIPH (lipase H)
- POLA2 (DNA polymerase alpha 2, accessory subunit)
- PRIM2 (DNA primase subunit 2)
- NLGN4Y (neuroligin 4 Y-linked)
- C6orf141 (chromosome 6 open reading frame 141)
- NCAPH2 (non-SMC condensin II complex subunit H2)
- KLHL20 (kelch like family member 20)
- AK9 (adenylate kinase 9)
- DCAF10 (DDB1 and CUL4 associated factor 10)
- STN1 (STN1 subunit of CST complex)
- RNF31 (ring finger protein 31)
- RAE1 (ribonucleic acid export 1)
- POLA1 (DNA polymerase alpha 1, catalytic subunit)

Gene list: PRIM1
